Organism: Gallus gallus
Source: miEAA, GO Annotations indirect mature

microRNAs (1):
gga-miR-221-3p

microRNA set: cell adhesion (GO:0007155)
